Organism: Aspergillus nidulans FGSC A4
Source: Gene Ontology annotations
Aspect: biological process
Evidence codes: IEA electronic annotation

Genes annotated directly (2):
- ANIA_10058 (WD40 repeat domain-containing protein): involved in, IEA
- ytm1: involved in, IEA

GO term: protein-RNA complex remodeling
The acquisition, loss, or modification of macromolecules within a protein-RNA complex, resulting in the alteration of an existing complex.
Identifier: GO:0110136
Synonyms: protein-RNA complex remodelling
Parent terms: is a protein-containing complex remodeling; is a protein-RNA complex organization
